Transcription factor: MCM5 (minichromosome maintenance complex component 5)
Species: Homo sapiens
Database: TFLink, small- and large-scale evidence

Targets (7):
- COL24A1 (collagen type XXIV alpha 1 chain)
- CTTNBP2 (cortactin binding protein 2)
- HAPLN4 (hyaluronan and proteoglycan link protein 4)
- PAPLN (papilin, proteoglycan like sulfated glycoprotein)
- STAT1 (signal transducer and activator of transcription 1)
- TMEM123 (transmembrane protein 123)
- VANGL1 (VANGL planar cell polarity protein 1)
